Staphylococcus Alpha-hemolysin (Stap-coc hly)
Therapeutic Target Database, clinical trial target

Gene: Stap-coc hly
Synonyms: hla; Alpha-toxin; Alpha-hemolysin; Alpha-HL
Class: Alpha-hemolysin channel-forming toxin
Function: Alpha-toxin binds to the membrane of eukaryotic cells (particularly red blood cells, RBC) forming pores, resulting in hemolysis, with the release of low-molecular weight molecules leading to eventual osmotic RBC lysis. Human RBCs bind much less alpha-toxin than do rabbit RBCs. Heptamer oligomerization and pore formation is required for lytic activity.

Drugs by highest clinical status
Phase 3: Cyrtominetin (modulator); AR-301
Phase 2b: MEDI4893
Phase 2: ASN100 (modulator)
